Myeloid dendritic cell, Cerebrospinal fluid
Homo sapiens, CellMarker 2.0

Cell Ontology: CL:0000782
Papers: The Role of Hemoglobin Subunit Delta in the Immunopathy of Multiple Sclerosis: Mitochondria Matters. Frontiers in immunology 2021 (PMID 34504491)
Tissue: Cerebrospinal fluid
Condition: normal

Marker genes (2):
- BATF3 (basic leucine zipper ATF-like transcription factor 3): experiment (PMID 34504491)
- LYZ (lysozyme): experiment (PMID 34504491)
